# Sulfide oxidation to sulfate

Organism: Rattus norvegicus
Source: Reactome, Enrichment Map gene sets
Note: members projected from human orthologs

Genes (5):
Ethe1, Sqor, Usf1, Slc25a10, Suox

Identifier: R-RNO-1614517.1
